Disease: Focal epilepsy-intellectual disability-cerebro-cerebellar malformation
Species: Homo sapiens
Database: Orphanet rare diseases and associated genes
Description: Focal epilepsy-intellectual disability-cerebro-cerebellar malformation is a rare, genetic neurological disorder characterized by early infantile-onset of seizures, borderline to moderate intellectual disability, cerebellar features including dysarthria and ataxia and cerebellar atrophy and cortical thickening observed on MRI imaging. Seizures are typically focal (with prominent eye blinking, facial and limb jerking), precipitated by fever and often commence with an oral sensory aura (anesthetized tongue sensation). When not properly controlled by anti-epileptic medication, weekly frequency and persistance into adult life is observed.
Identifier: ORPHA:352587
Parent terms: is a Multiple congenital anomalies/dysmorphic syndrome-intellectual disability; is a Monogenic disease with epilepsy; is a Cerebral malformation with epilepsy; is a Genetic multiple congenital anomalies/dysmorphic syndrome-intellectual disability

Associated genes (1):
- TBC1D24 (TBC1 domain family member 24): disease-causing germline mutation(s), PMID:23517570
